# L-amino acid transmembrane transporter activity

Organism: Saccharomyces cerevisiae S288C
Source: Gene Ontology annotations
Aspect: molecular function
Evidence codes: IBA biological aspect of ancestor; IEA electronic annotation

Enables the transfer of an L-amino acid from one side of a membrane to the other. L-amino acids are the L-enantiomers of amino acids.

Genes annotated directly (3):
- ERS1 (cystinosin-like protein ERS1): enables, IEA
- RTC2 (cationic amino acid transporter): enables, IEA
- YPQ1 (cationic amino acid transporter): enables, IEA

Genes annotated directly: enables, IBA (4):
ATG22 AVT2 MUP1 MUP3

Further genes annotated to more specific terms (25):
AVT4 AVT3 PUT4 ORT1 YCT1 QDR3 YPQ2 BAP2 TAT2 GAP1 AVT7 AVT1 TAT1 ODC2 GNP1 AVT5 AVT6 FSF1 AQR1 AGC1 CAN1 QDR2 AGP1 ODC1 HIP1

Identifier: GO:0015179
Parent terms: is a amino acid transmembrane transporter activity; is a carboxylic acid transmembrane transporter activity
Child terms with annotated genes: L-ornithine transmembrane transporter activity (1); L-histidine transmembrane transporter activity (6); L-tyrosine transmembrane transporter activity (6); L-glutamate transmembrane transporter activity (6); L-aspartate transmembrane transporter activity (4); L-cystine transmembrane transporter activity (1); L-glutamine transmembrane transporter activity (3); L-isoleucine transmembrane transporter activity (3); L-lysine transmembrane transporter activity (5); L-methionine transmembrane transporter activity (2); L-phenylalanine transmembrane transporter activity (3); L-proline transmembrane transporter activity (4); L-serine transmembrane transporter activity (4); L-threonine transmembrane transporter activity (3); L-tryptophan transmembrane transporter activity (2); L-cysteine transmembrane transporter activity (1); L-amino acid efflux transmembrane transporter activity (3); L-arginine transmembrane transporter activity (5)
